Module: TBA (M80)
Species: Homo sapiens
Database: Blood transcription modules (Li and others, 2014)

Genes (20):
MARCHF3, DIPK1B, GNG11, PLCB1, MGC5566, GAB1, MEF2C, CCR9, GPR132, CRIM1, HCP5, LARGE1, RGL1, PTK2, ENG, CCN2, TRAT1, FAM43A, NDST3, BLNK
